AZ 3146
Homo sapiens, Probes & Drugs

Targets (4):
- AURKA (aurora kinase A): biochemical pActivity 4.68
- CCNA2 (cyclin A2): biochemical pActivity 4.44
- CDK2 (cyclin dependent kinase 2): biochemical pActivity 4.44
- TTK (TTK protein kinase): inhibitor; biochemical pActivity 7.46; cellular pActivity 6.92
